microRNA set: NEDD4L
Species: Homo sapiens
Database: miEAA, NPInter mature

microRNAs (30):
hsa-miR-106a-3p, hsa-miR-30e-3p, hsa-miR-300, hsa-miR-200c-3p, hsa-miR-1224-3p, hsa-miR-379-3p, hsa-miR-944, hsa-miR-30d-3p, hsa-miR-30b-3p, hsa-miR-489-3p, hsa-miR-181b-3p, hsa-miR-323a-3p, hsa-miR-488-3p, hsa-miR-374c-5p, hsa-miR-1284, hsa-miR-6884-5p, hsa-miR-380-3p, hsa-miR-20b-3p, hsa-miR-155-3p, hsa-miR-381-3p, hsa-miR-493-5p, hsa-miR-429, hsa-miR-93-3p, hsa-miR-371a-3p, hsa-miR-106b-3p,
hsa-miR-136-3p, hsa-miR-200b-5p, hsa-miR-655-3p, hsa-miR-519d-3p, hsa-miR-526b-3p
